Heterocephalus glaber: curated Gene Ontology annotations
Source: UniProt-GOA
Evidence codes: IDA direct assay; ISS sequence or structural similarity

5'-nucleotidase activity (molecular function, GO:0008253)
- Acpp (acid phosphatase): enables, ISS

BH3 domain binding (molecular function, GO:0051434)
- Bax (Apoptosis regulator BAX): enables, ISS

DNA binding, bending (molecular function, GO:0008301)
- Hmgb1 (High mobility group protein B1): enables, ISS

G protein-coupled receptor activity (molecular function, GO:0004930)
- F2rl1 (G-protein coupled receptors family 1 profile domain-containing protein): enables, ISS

G-protein alpha-subunit binding (molecular function, GO:0001965)
- F2rl1: enables, ISS

G-protein beta-subunit binding (molecular function, GO:0031681)
- F2rl1: enables, ISS

N-acylsphingosine amidohydrolase activity (molecular function, GO:0017040)
- ASAH1 (Acid ceramidase): enables, ISS

PDZ domain binding (molecular function, GO:0030165)
- Cript (Cysteine-rich PDZ-binding protein): enables, ISS

acid phosphatase activity (molecular function, GO:0003993)
- Acpp: enables, ISS

bubble DNA binding (molecular function, GO:0000405)
- Hmgb1: enables, ISS

channel activity (molecular function, GO:0015267)
- Bax: enables, ISS

cholesterol binding (molecular function, GO:0015485)
- E3VX36 (Apolipoprotein D): enables, ISS

four-way junction DNA binding (molecular function, GO:0000400)
- Hmgb1: enables, ISS

hyaluronan synthase activity (molecular function, GO:0050501)
- Has2 (Hyaluronan synthase 2): enables, ISS

lipid binding (molecular function, GO:0008289)
- Bax: enables, ISS

lysophosphatidic acid phosphatase activity (molecular function, GO:0052642)
- Acpp: enables, ISS

metallodipeptidase activity (molecular function, GO:0070573)
- Dpep1 (Dipeptidase): enables, ISS

metalloendopeptidase activity (molecular function, GO:0004222)
- Mme (Neprilysin): enables, ISS

microtubule binding (molecular function, GO:0008017)
- Cript: enables, ISS

modified amino acid binding (molecular function, GO:0072341)
- Dpep1: enables, ISS

non-sequence-specific DNA binding, bending (molecular function, GO:0044378)
- Hmgb1: enables, ISS

peptide binding (molecular function, GO:0042277)
- Crip1 (Cysteine-rich protein 1): enables, ISS
- Mme: enables, ISS

phosphatase activity (molecular function, GO:0016791)
- Acpp: enables, ISS

protein homodimerization activity (molecular function, GO:0042803)
- Apoa1 (Apolipoprotein A-I): enables, IDA PMID:33336429

protein kinase activity (molecular function, GO:0004672)
- Ripk1 (Receptor-interacting serine/threonine-protein kinase 1): enables, ISS

protein kinase binding (molecular function, GO:0019901)
- Cd24 (Signal transducer CD24): enables, ISS

protein serine/threonine kinase activator activity (molecular function, GO:0043539)
- Ccnd1 (G1/S-specific cyclin-D1 isoform X1): enables, ISS

protein tyrosine kinase activator activity (molecular function, GO:0030296)
- Cd24: enables, ISS

protein-containing complex binding (molecular function, GO:0044877)
- Cript: enables, ISS

supercoiled DNA binding (molecular function, GO:0097100)
- Hmgb1: enables, ISS

thiamine phosphate phosphatase activity (molecular function, GO:0042131)
- Acpp: enables, ISS

transcription corepressor activity (molecular function, GO:0003714)
- Hdac3 (Histone deacetylase 3): enables, ISS

zinc ion binding (molecular function, GO:0008270)
- Crip1: enables, ISS
- Dpep1: enables, ISS
- Mme: enables, ISS

BAX complex (cellular component, GO:0097144)
- Bax: part of, ISS

Bcl-2 family protein complex (cellular component, GO:0097136)
- Bax: part of, ISS

Golgi apparatus (cellular component, GO:0005794)
- Has2: located in, ISS

Golgi membrane (cellular component, GO:0000139)
- Has2: located in, ISS

apical part of cell (cellular component, GO:0045177)
- Dpep1: located in, ISS

axon (cellular component, GO:0030424)
- Mme: located in, ISS

brush border (cellular component, GO:0005903)
- Mme: located in, ISS

cell body (cellular component, GO:0044297)
- Actg2 (Actin, gamma-enteric smooth muscle): located in, ISS (part of mesenchymal stem cell)

cell surface (cellular component, GO:0009986)
- Cd24: located in, ISS

chromatin (cellular component, GO:0000785)
- Hmgb1: located in, ISS

cyclin-dependent protein kinase holoenzyme complex (cellular component, GO:0000307)
- Ccnd1: part of, ISS

cytoplasm (cellular component, GO:0005737)
- Crip1: located in, ISS
- Eif2s1 (Eukaryotic translation initiation factor 2 subunit 1): located in, ISS
- Actg2: located in, ISS (part of mesenchymal stem cell)
- Mme: located in, ISS

cytoskeleton (cellular component, GO:0005856)
- Actg1 (Actin, cytoplasmic 2): located in, ISS
- Actb (Actin, cytoplasmic 1): located in, ISS

cytosol (cellular component, GO:0005829)
- Bax: located in, ISS

cytosolic ribosome (cellular component, GO:0022626)
- E3VX36: located in, ISS

dendrite (cellular component, GO:0030425)
- Cript: located in, ISS
- E3VX36: located in, ISS
- Mme: located in, ISS

dendritic shaft (cellular component, GO:0043198)
- Cript: located in, ISS

dendritic spine (cellular component, GO:0043197)
- Cript: located in, ISS

dense body (cellular component, GO:0097433)
- Actg1: located in, ISS
- Actb: located in, ISS

endoplasmic reticulum membrane (cellular component, GO:0005789)
- Bax: located in, ISS
- Has2: located in, ISS

extracellular exosome (cellular component, GO:0070062)
- APOE (Apolipoprotein E): located in, ISS

extracellular region (cellular component, GO:0005576)
- Acpp: located in, ISS (part of cerebrospinal fluid; part of blood serum; part of seminal fluid)
- ASAH1: located in, ISS
- Apoa2 (Apolipoprotein A-II): located in, ISS
- Ibsp (Integrin-binding sialoprotein): located in, ISS
- E3VX36: located in, ISS
- APOE: located in, ISS
- Apoc3 (Apolipoprotein C-III): located in, ISS

extracellular vesicle (cellular component, GO:1903561)
- APOE: located in, ISS
- Has2: located in, ISS

filopodium (cellular component, GO:0030175)
- Actg2: located in, ISS (part of mesenchymal stem cell)

focal adhesion (cellular component, GO:0005925)
- Actg1: located in, ISS
- Actb: located in, ISS

lamellipodium (cellular component, GO:0030027)
- Actg2: located in, ISS (part of mesenchymal stem cell)

lysosome (cellular component, GO:0005764)
- ASAH1: located in, ISS
- Has2: located in, ISS

membrane (cellular component, GO:0016020)
- Cd24: located in, ISS
- Gnat1 (Guanine nucleotide-binding protein G(T) subunit alpha-1): located in, ISS (part of pinealocyte; part of pineal body)

membrane raft (cellular component, GO:0045121)
- Cd24: located in, ISS

mitochondrial permeability transition pore complex (cellular component, GO:0005757)
- Bax: part of, ISS

mitochondrion (cellular component, GO:0005739)
- Bax: located in, ISS

multivesicular body, internal vesicle (cellular component, GO:0097487)
- APOE: located in, ISS

myosin filament (cellular component, GO:0032982)
- Actg2: located in, ISS

neuron projection terminus (cellular component, GO:0044306)
- Mme: located in, ISS

neuronal cell body (cellular component, GO:0043025)
- Cript: located in, ISS
- E3VX36: located in, ISS

nucleus (cellular component, GO:0005634)
- Actr6 (Actin-related protein 6): located in, ISS
- Bax: located in, ISS
- Ccnd1: located in, ISS

perinuclear region of cytoplasm (cellular component, GO:0048471)
- E3VX36: located in, ISS

plasma membrane (cellular component, GO:0005886)
- Dpep1: located in, ISS
- Acpp: located in, ISS (part of growth cone; part of spinal cord; part of sensory neuron of dorsal root ganglion; part of pain receptor cell)
- Actg1: located in, ISS
- Actb: located in, ISS
- Mme: located in, ISS
- Has2: located in, ISS

pore complex (cellular component, GO:0046930)
- Bax: part of, ISS

postsynaptic density (cellular component, GO:0014069)
- Cript: located in, ISS

pseudopodium (cellular component, GO:0031143)
- F2rl1: located in, ISS

ripoptosome (cellular component, GO:0097342)
- Ripk1: part of, ISS
- Fadd (FAS-associated death domain protein): part of, ISS

synapse (cellular component, GO:0045202)
- Mme: located in, ISS

synaptic vesicle (cellular component, GO:0008021)
- Mme: located in, ISS

vesicle (cellular component, GO:0031982)
- Ibsp: located in, ISS
- Has2: located in, ISS

vesicle membrane (cellular component, GO:0012506)
- Acpp: located in, ISS (part of growth cone; part of spinal cord; part of sensory neuron of dorsal root ganglion; part of pain receptor cell)

B cell apoptotic process (biological process, GO:0001783)
- Bax: involved in, ISS

B cell receptor transport into membrane raft (biological process, GO:0032597)
- Cd24: involved in, ISS

DNA damage response (biological process, GO:0006974)
- Ccnd1: involved in, ISS

DNA geometric change (biological process, GO:0032392)
- Hmgb1: involved in, ISS

G1/S transition of mitotic cell cycle (biological process, GO:0000082)
- Ccnd1: involved in, ISS

T cell activation involved in immune response (biological process, GO:0002286)
- F2rl1: involved in, ISS

T cell apoptotic process (biological process, GO:0070231)
- Ripk1: involved in, ISS

T cell costimulation (biological process, GO:0031295)
- Cd24: involved in, ISS

T cell differentiation in thymus (biological process, GO:0033077)
- Fadd: involved in, ISS

T cell homeostasis (biological process, GO:0043029)
- Fadd: involved in, ISS

absorption of visible light (biological process, GO:0016038)
- Rho (Rhodopsin): involved in, ISS

adenosine metabolic process (biological process, GO:0046085)
- Acpp: involved in, ISS

amyloid fibril formation (biological process, GO:1990000)
- Ripk1: involved in, ISS (happens during necroptotic process)

amyloid-beta metabolic process (biological process, GO:0050435)
- Mme: involved in, ISS

antibiotic metabolic process (biological process, GO:0016999)
- Dpep1: involved in, ISS

apoptotic mitochondrial changes (biological process, GO:0008637)
- Bax: involved in, ISS

apoptotic process (biological process, GO:0006915)
- Ripk1: involved in, ISS
- Fadd: involved in, ISS

apoptotic signaling pathway (biological process, GO:0097190)
- Bax: involved in, ISS

atrioventricular canal development (biological process, GO:0036302)
- Has2: involved in, ISS

cell activation (biological process, GO:0001775)
- Cd24: involved in, ISS

cell adhesion (biological process, GO:0007155)
- Ibsp: involved in, ISS

cellular response to UV-A (biological process, GO:0071492)
- Mme: involved in, ISS

cellular response to UV-B (biological process, GO:0071493)
- Crip1: involved in, ISS
- Mme: involved in, ISS

cellular response to antibiotic (biological process, GO:0071236)
- Crip1: involved in, ISS

cellular response to cytokine stimulus (biological process, GO:0071345)
- Mme: involved in, ISS

cellular response to growth factor stimulus (biological process, GO:0071363)
- Ibsp: involved in, ISS

creatinine metabolic process (biological process, GO:0046449)
- Mme: involved in, ISS

cytoplasmic microtubule organization (biological process, GO:0031122)
- Cript: involved in, ISS

defense response to virus (biological process, GO:0051607)
- F2rl1: involved in, ISS

endocardial cushion to mesenchymal transition (biological process, GO:0090500)
- Has2: involved in, ISS

establishment or maintenance of transmembrane electrochemical gradient (biological process, GO:0010248)
- Bax: involved in, ISS

extracellular matrix assembly (biological process, GO:0085029)
- Has2: involved in, ISS

extracellular matrix organization (biological process, GO:0030198)
- Ibsp: involved in, ISS

glomerular parietal epithelial cell differentiation (biological process, GO:0072139)
- Cd24: involved in, ISS

glucose metabolic process (biological process, GO:0006006)
- E3VX36: involved in, ISS

homocysteine metabolic process (biological process, GO:0050667)
- Dpep1: involved in, ISS

hyaluronan biosynthetic process (biological process, GO:0030213)
- Has2: involved in, ISS

intrinsic apoptotic signaling pathway (biological process, GO:0097193)
- Bax: involved in, ISS

intrinsic apoptotic signaling pathway in response to DNA damage (biological process, GO:0008630)
- Crip1: involved in, ISS
- Bax: involved in, ISS

kidney development (biological process, GO:0001822)
- Mme: involved in, ISS

leukocyte proliferation (biological process, GO:0070661)
- F2rl1: involved in, ISS

lipid metabolic process (biological process, GO:0006629)
- E3VX36: involved in, ISS

lymph node development (biological process, GO:0048535)
- Fadd: involved in, ISS

mRNA stabilization (biological process, GO:0048255)
- Vip (Glucagon / GIP / secretin / VIP family domain-containing protein): involved in, ISS

mature conventional dendritic cell differentiation (biological process, GO:0097029)
- F2rl1: involved in, ISS

melanosome organization (biological process, GO:0032438)
- APOE: involved in, ISS

mesenchyme migration (biological process, GO:0090131)
- Actg2: involved in, ISS

mitochondrial fragmentation involved in apoptotic process (biological process, GO:0043653)
- Bax: involved in, ISS

mitochondrial fusion (biological process, GO:0008053)
- Bax: involved in, ISS

mitotic G1 DNA damage checkpoint signaling (biological process, GO:0031571)
- Ccnd1: involved in, ISS

necroptotic process (biological process, GO:0070266)
- Ripk1: involved in, ISS

necroptotic signaling pathway (biological process, GO:0097527)
- Ripk1: involved in, ISS

negative regulation of T cell migration (biological process, GO:2000405)
- E3VX36: involved in, ISS

negative regulation of activation-induced cell death of T cells (biological process, GO:0070236)
- Fadd: involved in, ISS

negative regulation of cell migration (biological process, GO:0030336)
- Dpep1: involved in, ISS

negative regulation of cytokine production involved in inflammatory response (biological process, GO:1900016)
- E3VX36: involved in, ISS

negative regulation of focal adhesion assembly (biological process, GO:0051895)
- E3VX36: involved in, ISS

negative regulation of lipoprotein lipid oxidation (biological process, GO:0060588)
- E3VX36: involved in, ISS

negative regulation of monocyte chemotactic protein-1 production (biological process, GO:0071638)
- E3VX36: involved in, ISS

negative regulation of platelet-derived growth factor receptor signaling pathway (biological process, GO:0010642)
- E3VX36: involved in, ISS

negative regulation of protein binding (biological process, GO:0032091)
- Bax: involved in, ISS

negative regulation of protein import into nucleus (biological process, GO:0042308)
- E3VX36: involved in, ISS

negative regulation of smooth muscle cell proliferation (biological process, GO:0048662)
- E3VX36: involved in, ISS

negative regulation of smooth muscle cell-matrix adhesion (biological process, GO:2000098)
- E3VX36: involved in, ISS

negative regulation of transforming growth factor beta3 production (biological process, GO:0032913)
- Cd24: involved in, ISS

nucleosome assembly (biological process, GO:0006334)
- Hmgb1: involved in, ISS

peptide metabolic process (biological process, GO:0006518)
- Mme: involved in, ISS

peripheral nervous system axon regeneration (biological process, GO:0014012)
- E3VX36: involved in, ISS

podocyte differentiation (biological process, GO:0072112)
- Cd24: involved in, ISS

polysaccharide biosynthetic process (biological process, GO:0000271)
- Has2: involved in, ISS

positive regulation of CD8-positive, alpha-beta cytotoxic T cell extravasation (biological process, GO:2000454)
- Fadd: involved in, ISS

positive regulation of ERK1 and ERK2 cascade (biological process, GO:0070374)
- F2rl1: involved in, ISS

positive regulation of Rho protein signal transduction (biological process, GO:0035025)
- F2rl1: involved in, ISS

positive regulation of T cell mediated cytotoxicity (biological process, GO:0001916)
- Fadd: involved in, ISS

positive regulation of activated T cell proliferation (biological process, GO:0042104)
- Cd24: involved in, ISS
- Fadd: involved in, ISS

positive regulation of adaptive immune response (biological process, GO:0002821)
- Fadd: involved in, ISS

positive regulation of adenosine receptor signaling pathway (biological process, GO:0060168)
- Acpp: involved in, ISS

positive regulation of apoptotic process (biological process, GO:0043065)
- Bax: involved in, ISS

positive regulation of cell migration (biological process, GO:0030335)
- F2rl1: involved in, ISS

positive regulation of chemokine production (biological process, GO:0032722)
- F2rl1: involved in, ISS

positive regulation of chemotaxis (biological process, GO:0050921)
- F2rl1: involved in, ISS

positive regulation of cholesterol efflux (biological process, GO:0010875)
- Apoa1: involved in, ISS

positive regulation of cytosolic calcium ion concentration (biological process, GO:0007204)
- Cd24: involved in, ISS
- F2rl1: involved in, ISS

positive regulation of gene expression (biological process, GO:0010628)
- Actg2: involved in, ISS (has input UniProtKB:E1C3A6)

positive regulation of intrinsic apoptotic signaling pathway (biological process, GO:2001244)
- Bax: involved in, ISS

positive regulation of nephron tubule epithelial cell differentiation (biological process, GO:2000768)
- Cd24: involved in, ISS

positive regulation of neuron apoptotic process (biological process, GO:0043525)
- Bax: involved in, ISS

positive regulation of phagocytosis (biological process, GO:0050766)
- Apoa1: involved in, ISS

positive regulation of phosphatidylinositol 3-kinase/protein kinase B signal transduction (biological process, GO:0051897)
- F2rl1: involved in, ISS

positive regulation of phospholipid efflux (biological process, GO:1902995)
- Apoa1: involved in, ISS

positive regulation of protein-containing complex assembly (biological process, GO:0031334)
- Bax: involved in, ISS

positive regulation of pseudopodium assembly (biological process, GO:0031274)
- F2rl1: involved in, ISS

positive regulation of release of cytochrome c from mitochondria (biological process, GO:0090200)
- Bax: involved in, ISS

positive regulation of renin secretion into blood stream (biological process, GO:1900135)
- F2rl1: involved in, ISS

positive regulation of transcription by RNA polymerase II (biological process, GO:0045944)
- Mitf (BHLH domain-containing protein): involved in, ISS

positive regulation of type II interferon production (biological process, GO:0032729)
- F2rl1: involved in, ISS
- Fadd: involved in, ISS

positive regulation of urine volume (biological process, GO:0035810)
- Has2: involved in, ISS

prolactin secretion (biological process, GO:0070459)
- Vip: involved in, ISS

protein localization to microtubule (biological process, GO:0035372)
- Cript: involved in, ISS

protein stabilization (biological process, GO:0050821)
- Apoa1: involved in, ISS

proteolysis (biological process, GO:0006508)
- Mme: involved in, ISS

regulation of MAPK cascade (biological process, GO:0043408)
- Cd24: involved in, ISS

regulation of mitochondrial membrane potential (biological process, GO:0051881)
- Bax: involved in, ISS

regulation of postsynaptic density protein 95 clustering (biological process, GO:1902897)
- Cript: involved in, ISS

regulation of sensory perception of pain (biological process, GO:0051930)
- Acpp: involved in, ISS (part of detection of temperature stimulus involved in sensory perception of pain)

release of cytochrome c from mitochondria (biological process, GO:0001836)
- Bax: involved in, ISS

release of matrix enzymes from mitochondria (biological process, GO:0032976)
- Bax: involved in, ISS

renal water absorption (biological process, GO:0070295)
- Has2: involved in, ISS

replicative senescence (biological process, GO:0090399)
- Mme: involved in, ISS

response to UV-A (biological process, GO:0070141)
- Ccnd1: involved in, ISS

response to axon injury (biological process, GO:0048678)
- E3VX36: involved in, ISS

response to estrogen (biological process, GO:0043627)
- Cd24: involved in, ISS

response to growth hormone (biological process, GO:0060416)
- Igfbp5 (Insulin-like growth factor-binding protein 5): involved in, ISS

response to hypoxia (biological process, GO:0001666)
- Cd24: involved in, ISS

response to light stimulus (biological process, GO:0009416)
- Gnat1: involved in, ISS (part of pinealocyte; part of pineal body)

response to reactive oxygen species (biological process, GO:0000302)
- E3VX36: involved in, ISS

response to toxic substance (biological process, GO:0009636)
- Bax: involved in, ISS

response to zinc ion (biological process, GO:0010043)
- Crip1: involved in, ISS

ripoptosome assembly (biological process, GO:0097343)
- Ripk1: involved in, ISS

sensory perception of pain (biological process, GO:0019233)
- Mme: involved in, ISS

skeletal muscle satellite cell migration (biological process, GO:1902766)
- Rhoc (Rho-related GTP-binding protein RhoC): involved in, ISS
- Rhoa (Transforming protein RhoA): involved in, ISS

spleen development (biological process, GO:0048536)
- Fadd: involved in, ISS

thiamine metabolic process (biological process, GO:0006772)
- Acpp: involved in, ISS

thymus development (biological process, GO:0048538)
- Fadd: involved in, ISS

tissue regeneration (biological process, GO:0042246)
- E3VX36: involved in, ISS

vasculogenesis (biological process, GO:0001570)
- Has2: involved in, ISS

vasodilation (biological process, GO:0042311)
- F2rl1: involved in, ISS

wound healing, spreading of cells (biological process, GO:0044319)
- Rhoc: involved in, ISS
- Rhoa: involved in, ISS
